# PMC10757967__F2

Organism: Homo sapiens
Source: Harmonizome dataset PFOCR Pathway Figure Associations 2024
Set type: pathway
Association: protein-pathway associations extracted from figures in published literature
Measurement: association by literature curation

Advances in the regulatory mechanisms of mTOR in necroptosis (Pathway Figure Optical Character Recognition, )

Genes (15):
CASP8, CYLD, FADD, FAS, KL, MLKL, OTULIN, RIPK1, RIPK3, TAB2, TLR3, TLR4, TRADD, TRAF2, ZBP1

Study: PMC10757967
Link: https://pfocr.wikipathways.org/figures/PMC10757967__F2.html
